Gene set: Human Respiratory syncytial virus 9320 F
Species: Homo sapiens
Database: Enrichr library Virus-Host PPI P-HIPSTer 2020
Set type: human proteins that interact, or are predicted to interact, with a virus or viral protein
Resource: http://phipster.org/

Genes (71):
- APP (amyloid beta precursor protein)
- ARHGEF4 (Rho guanine nucleotide exchange factor 4)
- ATM (ATM serine/threonine kinase)
- ATP1A1 (ATPase Na+/K+ transporting subunit alpha 1)
- BRCA1 (BRCA1 DNA repair associated)
- CD8A (CD8 subunit alpha)
- CDK2 (cyclin dependent kinase 2)
- CIDEA (cell death inducing DFFA like effector a)
- CSNK2A1 (casein kinase 2 alpha 1)
- CTNNB1 (catenin beta 1)
- DFFB (DNA fragmentation factor subunit beta)
- DXO (decapping exoribonuclease)
- EGFR (epidermal growth factor receptor)
- ELAVL1 (ELAV like RNA binding protein 1)
- EP300 (EP300 lysine acetyltransferase)
- ESR1 (estrogen receptor 1)
- EXD1 (exonuclease 3'-5' domain containing 1)
- FDXACB1 (ferredoxin-fold anticodon binding domain containing 1)
- FLAD1 (flavin adenine dinucleotide synthetase 1)
- FN1 (fibronectin 1)
- GRB2 (growth factor receptor bound protein 2)
- GRID2 (glutamate ionotropic receptor delta type subunit 2)
- GSK3B (glycogen synthase kinase 3 beta)
- HGS (hepatocyte growth factor-regulated tyrosine kinase substrate)
- HSP90AA1 (heat shock protein 90 alpha family class A member 1)
- KDM4A (lysine demethylase 4A)
- KDM4C (lysine demethylase 4C)
- KIR3DS1 (killer cell immunoglobulin like receptor, three Ig domains and short cytoplasmic tail 1)
- LATS2 (large tumor suppressor kinase 2)
- LILRB1 (leukocyte immunoglobulin like receptor B1)
- LILRB2 (leukocyte immunoglobulin like receptor B2)
- MAP2K1 (mitogen-activated protein kinase kinase 1)
- MAP2K2 (mitogen-activated protein kinase kinase 2)
- MDM2 (MDM2 proto-oncogene)
- MLLT6 (MLLT6, PHD finger containing)
- MMP28 (matrix metallopeptidase 28)
- NCBP3 (nuclear cap binding subunit 3)
- NCF2 (neutrophil cytosolic factor 2)
- NUCLEOLIN (nucleolin multifunctional protein)
- PABPC1 (poly(A) binding protein cytoplasmic 1)
- PFAS (phosphoribosylformylglycinamidine synthase)
- PNO1 (partner of NOB1 homolog)
- RAD23A (RAD23 nucleotide excision repair protein A)
- RPL24 (ribosomal protein L24)
- RPS2 (ribosomal protein S2)
- SEC24D (SEC24 homolog D, COPII component)
- SFN (stratifin)
- SIRT1 (sirtuin 1)
- SMAD3 (SMAD family member 3)
- SQSTM1 (sequestosome 1)
- SRC (SRC proto-oncogene, non-receptor tyrosine kinase)
- STAT1 (signal transducer and activator of transcription 1)
- STAT3 (signal transducer and activator of transcription 3)
- STK17B (serine/threonine kinase 17b)
- STK25 (serine/threonine kinase 25)
- SUMO1 (small ubiquitin like modifier 1)
- SUMO2 (small ubiquitin like modifier 2)
- SUOX (sulfite oxidase)
- TARS1 (threonyl-tRNA synthetase 1)
- TRGV3 (T cell receptor gamma variable 3)
- TRIM28 (tripartite motif containing 28)
- TUBA1A (tubulin alpha 1a)
- UBD (ubiquitin like modifier D)
- VARS1 (valyl-tRNA synthetase 1)
- VCAM1 (vascular cell adhesion molecule 1)
- YWHAB (tyrosine 3-monooxygenase/tryptophan 5-monooxygenase activation protein beta)
- YWHAE (tyrosine 3-monooxygenase/tryptophan 5-monooxygenase activation protein epsilon)
- YWHAG (tyrosine 3-monooxygenase/tryptophan 5-monooxygenase activation protein gamma)
- YWHAH (tyrosine 3-monooxygenase/tryptophan 5-monooxygenase activation protein eta)
- YWHAQ (tyrosine 3-monooxygenase/tryptophan 5-monooxygenase activation protein theta)
- YWHAZ (tyrosine 3-monooxygenase/tryptophan 5-monooxygenase activation protein zeta)
